GO term: DNA topoisomerase type II (double strand cut, ATP-hydrolyzing) activity
Species: Saccharomyces cerevisiae S288C
Database: Gene Ontology annotations
Description: Catalysis of a DNA topological transformation by transiently cleaving a pair of complementary DNA strands to form a gate through which a second double-stranded DNA segment is passed, after which the severed strands in the first DNA segment are rejoined, driven by ATP hydrolysis. The enzyme changes the linking number in multiples of 2.
Identifier: GO:0003918
Synonyms: DNA topoisomerase type II activity
Parent terms: is a DNA topoisomerase activity; is a ATP-dependent activity, acting on DNA
Aspect: molecular function
Evidence codes: EXP inferred from experiment; IBA biological aspect of ancestor; IDA direct assay; IEA electronic annotation

Genes annotated directly (2):
- SPO11 (DNA topoisomerase (ATP-hydrolyzing)): enables, IEA
- TOP2 (DNA topoisomerase 2): enables, EXP PMID:18097402; IDA PMID:6088500; IDA PMID:6323017; IEA; 1 more
